Gene list: Homologous recombination
Species: Danio rerio
Database: FishEnrichr library KEGG 2019
Set type: genes taking part in a curated pathway

Genes (40):
abraxas1, atm, babam1, babam2, bard1, blm, brca2, brcc3, brip1, eme1, eme2, mre11a, mus81, nbn, palb2, pold1, pold2, pold3, pold4, rad50, rad51, rad51b, rad51c, rad51d, rad52,
rad54b, rad54l, rbbp8, rpa1, rpa2, rpa3, sem1, ssbp1, sycp3, top3a, top3b, topbp1, uimc1, xrcc2, xrcc3
